# anosognosia

Organism: Homo sapiens
Source: Rat Genome Database disease ontology annotations
Evidence codes: IAGP association of genotype and phenotype

An agnosia that is a loss of the ability to gain feedback about one's own condition or impairments.

Genes annotated directly (1):
- HGSNAT (heparan-alpha-glucosaminide N-acetyltransferase): IAGP from ClinVar PMID:25741868

Identifier: DOID:0060133
Synonyms: anosognosias
Parent terms: is a agnosia
